Disease: dilated cardiomyopathy 2G
Species: Homo sapiens
Database: Alliance of Genome Resources disease annotations
Description: A dilated cardiomyopathy that is characterized by early-onset severe dilated cardiomyopathy that progresses rapidly to heart failure in the neonatal period without evidence of intervening hypertrophy and that has material basis in homozygous or compound heterozygous mutation in the LMOD2 gene on chromosome 7q31.
Identifier: DOID:0081163
Synonyms: CMD2G; LMOD2-RELATED CONDITION
Parent terms: is a autosomal recessive disease; is a dilated cardiomyopathy
Evidence codes: IAGP association of genotype and phenotype

Associated genes (1):
- LMOD2 (leiomodin 2): implicated, IAGP
